miR-129-5p
Homo sapiens, TargetScan Human 7.2

Method: predicted from conserved seed matches in 3' UTRs; 8mer sites are usually the strongest, then 7mer-m8 and 7mer-A1

Predicted targets whose best site is 3comp (1):
- ARRDC3 (arrestin domain containing 3)

Predicted targets whose best site is 7mer-a1 (205):
CNIH4, RCOR1, CAPZB, FUT8, KCNJ12, RGS19, PAN3, ACSBG1, ZNF516, CSMD2, RNF24, EIF3A, LPGAT1, SYT7, ZFHX4, TAF11, MDGA2, AFF3, HS3ST3B1, HACD2, PRPF40A, IFT20, TASOR, SF3B3, CACNA1A,
MAFF, ARHGAP26, FNDC3B, THRB, UNC5B, SPATS2, CHDH, PSMA4, SYNCRIP, GATAD2A, ANGEL2, PPP2CA, APTX, SNTB2, QTMAN, SOX6, ACTN4, RBFOX2, NPTX1, IRAK1BP1, JDP2, VLDLR, PDE9A, MAFG, SOX12,
PBX1, GABRB1, YTHDC1, HS6ST1, PIAS4, KIAA0087, TOMM40, WWC1, LRRC4C, MTURN, ZNF462, ZBTB7A, RNF11, P4HA2, PABPC1, STAT1, TNRC6A, PTBP3, ZBTB18, RP11-1055B8.7, PCBP2, HDGF, STK40, KDSR, CELSR1,
ESRP2, GPR160, COL1A1, NACC2, CASZ1, HIPK2, NABP1, TMBIM6, KCNK12, ZNF292, RPIA, PURA, TBX20, HERPUD2, NUS1, LPP, USF2, SUMO2, SOCS2, CBX2, GRK5, HIVEP3, RASA1, CNBP, MTF1,
CAST, DMD, PTPRF, KCMF1, KDM5A, NELFA, PCNP, YWHAQ, UBE2O, NFIA, GRM4, FAM168A, PCDH8, MYRIP, ATP10A, PAX5, PAK3, ETV6, SETD9, LENG1, RETREG1, TIMM22, TCF7L1, BAZ2A, PTPN1,
DHX30, GPC6, TXNDC5, RORA, SETBP1, ARIH2, CDH4, NUDT17, PHF8, JPH4, DERL2, PAPOLG, BANP, VPS13B, ADGRB3, TOB2, ANP32B, TENM4, TOE1, HDGFL3, PLXNA4, GRHL3, ZFHX2, RAB3IP, IGSF3,
CACNA2D2, ZDHHC20, ENSG00000273217, PPP2R2D, SNX11, ATG7, SCML4, ZFP91, NUP35, ZNF646, CDH2, GLG1, TNRC6B, ZMAT3, RAB10, ERBB4, IKZF3, RLIG1, LARP1, KIAA0586, MBNL1, BIN3, TMEM65, SLIT3, USP13,
MATR3, IL6ST, DCX, TMEM67, TNRC6C, SAMD4B, IGF2BP1, HNF4A, GRIN2B, CSMD1, ZNF280C, YBX1, SRP19, MSH6, RNF115, ELAVL3, SKP1, TBL1X, CKAP4, ZSWIM6, CHIC2, NSFL1C, NAA35, IGFBP4, TMEM97,
ACTRT3, MYLK, GLUL, BMP2, ENSG00000145075

Predicted targets whose best site is 7mer-m8 (282):
ABHD3 AC022498.1 AC068987.1 AC073610.2 ACP1 ADCY5 ADHFE1 ADO AKAP19 AMD1 ANAPC16 ANK3 ANKS1B AP5M1 APPBP2 ARL5A ARNT ASS1 ATP2A3 ATP2B4 ATP8B2 B3GALT1 BAG2 BCLAF3 BEND6
BMPR2 BNC2 BRD4 BRF2 BRWD1 CACNA1C CACNA2D1 CADM1 CALCR CAMK2N1 CCDC140 CCDC144A CCDC88A CCDC93 CD47 CDC42EP3 CDK6 CENPP CEP57L1 CFAP20 CHRM3 CLTC CMIP CNIH1 COX15
CPEB3 CREBZF CSTF2T CTNNA2 CXXC4 CYP20A1 DAB2IP DDX3X DLX2 DNMT3A DORIP1 DSC3 DTWD2 E2F7 EDNRA EFNB2 ELAVL4 ELK4 EPHA8 EPHB1 ERC1 ESR2 ESRRG EXOSC3 FAM114A2
FBXW7 FGF2 FGFBP3 FIGN FOXP4 FRMPD4 FRS2 FRYL FSTL4 FUBP1 GABPB2 GAN GBX2 GDE1 GDF11 GDNF GGNBP2 GHR GLYR1 GNA12 GPBP1 GPR135 GPRIN3 GSK3B GTF2A1
HNRNPA3 HNRNPK HOMER1 HOOK3 HOXC13 INSYN2B IRF2BPL ISL1 ITSN1 JAKMIP3 JPH3 KCTD20 KDM2A KDM2B KIAA1958 KLF13 KLHL15 KLHL28 KMT2C KPNA6 LHX2 LIN54 LINC03040 LRP12 LSM12
LSM14B MAN1A1 MAP6D1 MAPRE1 MCUR1 MED12L MED13L MED14 MED26 MEIS1 METAP1 MFAP3L MINDY2 MLLT3 MXI1 MYT1L NDE1 NDUFB9 NECTIN3 NEURL1B NFIB NFIX NIBAN1 NR3C2 NRG2
NRXN3 NUDT10 NUFIP2 NXT2 OCIAD2 OLIG2 OMD OPCML OTUD7A OTUD7B OTULINL PAX2 PCDH17 PDE4A PDHB PDP2 PDPK1 PDS5A PF4 PHAX PHF12 PHF21A PIEZO2 PITPNA PKHD1
PLCG1 PLEKHA2 PLEKHA8 PLEKHO1 PPIC PPIL2 PPIL6 PSD3 PTAR1 PTMA PTPN4 PTPRZ1 RAB21 RAB3B RAD54B RAPGEF4 RBMS2 RPGRIP1L RPS6 RRAGD RSRC2 RUNX1T1 SACK1F SALL4 SCN8A
SEC61A1 SESN3 SFMBT1 SH3KBP1 SHC3 SIK2 SIM2 SLBP SLC16A3 SLC25A25 SLC2A4RG SLC8A1 SLITRK2 SMC1A SMCHD1 SOX2 SOX4 SP3 SP4 SP8 SPRYD4 SPTSSA STIM2 STN1 STRIP1
STX16 STYX SYNC SYT1 TASL TBC1D15 TET1 TGIF2 THRA THSD4 TIPARP TMEM132E-DT TMTC4 TNMD TOGARAM2 TP53BP2 TRIM9 TRMT9B TSPYL4 TULP4 TWNK TXNDC15 U2SURP UBA6 UBE2R2
UBE2V2 UNCX UNK USP15 USP6 USP9X VCP VGLL3 WDFY3 WNT5A XKR4 XKR6 XPR1 YAF2 ZBTB33 ZBTB46 ZDHHC23 ZEB2 ZFP1 ZFX ZFY ZMAT4 ZNF106 ZNF385A ZNF608
ZNF609 ZNF618 ZNF703 ZNF704 ZNF706 ZNF804B ZNRF1

Predicted targets whose best site is 8mer (247):
BCL11B, PPL, TOX, CBX4, LIMS1, AMOTL2, ETS1, RPL14, ZBTB10, MAPK1, KCNJ6, ACTN1, INHBC, SIAH1, NRXN2, RBFOX3, DPP9, APC, FHIP2A, ZBTB20, G3BP1, FAM135B, FOCAD, SPPL2A, PKNOX1,
CACNA1B, SATB1, PAK5, CAMK2D, NFIC, RYR2, RBMS1, OXR1, NKAP, TET2, SLC7A1, NOL4, ARHGEF10L, INHBB, CBLB, DGKH, CELF1, TMX3, ZBTB34, PTER, SLC17A6, KLF7, PP13439, ZNF281, ALPL,
NPEPPS, BEAN1, TENT4B, STON2, AHDC1, USP46, AMMECR1L, DOCK3, BKGD, TAOK3, ZBTB5, RIMS2, FCHO2, ZNF395, CAB39, AMMECR1, GPRASP3, TMEM121B, DLK1, CHD7, NCOA1, UNC13A, SULF2, PLPP6, VAMP1,
DNAJC13, SGMS1, BTBD9, CIB2, CDYL2, CACNB4, ETV1, MAP3K7, ZFP36L1, IGIP, TERF2, SUN2, NR2C2, OTX1, RPS6KB1, HNRNPR, RBMS3, STOX2, NIPBL, RSF1, TRIP11, UNC80, GLIS3, CACNG2, GLCCI1,
MEX3A, VTI1B, TCF4, TSHZ1, AGO3, CTBP2, EBF1, HIC2, ELF2, DNAJB5, PLEKHA7, DUSP10, SESTD1, NAA15, GRM5, CNTNAP5, SBK1, CBX6, XPO7, PBX3, HIPK1, GALNT1, GFRA2, NRN1, EIF4E,
UBASH3B, SSTR2, UNC5D, GNAQ, KLHL32, NEUROD2, ETV5, SYTL3, EP300, PPP1R12A, KAT6B, IFFO2, TXNL1, FRMD3, MINAR1, PMEPA1, HOXC10, PTP4A1, RUNX1, RHOBTB2, LRIG3, EI24, FOXP2, VIL1, EIF4G3,
CLOCK, PAX6, AC012215.1, CTDSPL2, MARCHF3, CELF2, NDRG3, BPTF, YIPF5, TIAL1, ATG14, ZFP36L2, PHIP, PLEKHH3, RBFOX1, IAH1, CDKN1C, GSE1, ZNF410, NUP50, DLC1, PHKG2, RAB4A, ATRN, SOX11,
RPS6KA5, KANK4, MYCBP2, YWHAB, NR4A2, SNX9, ZMAT2, TAF1D, TNPO1, POLR3E, TIMM8B, NKX3-1, FMR1, RRAGC, CLDN22, TASOR2, FRMD4B, DMRTA2, AUTS2, SMARCC1, DLGAP2, SHISA9, TRIO, LRRC40, GPR37,
TMEM250, PRRG2, CALM1, HMGB1, BACH2, TTC28, FNDC5, NRXN1, SURF2, SEC14L1, DSE, PCYOX1, STEAP2, KCNK1, RNF38, NALF2, KIF26A, HNRNPA1, ADAM10, EXT1, MYPN, GRM7, GABBR2, USP47, ROCK1,
CBX7, TACC1, IPO7, RSBN1, MEF2A, PLCXD3, CAMK4, GPR37L1, PGR, TRAF3IP2, KCTD1, NALF1, ZFHX3, ADGRL3, AKAP10, RPH3A, VPS36, POC1B-GALNT4, FAXC, DNAJC11, SEPHS1, FKBP5
